Gene set: LINC00317
Species: Homo sapiens
Database: Enrichr library lncHUB lncRNA Co-Expression
Set type: genes whose expression correlates most with the named gene across public RNA-seq samples
Resource: https://amp.pharm.mssm.edu/lnchub/

Genes (100):
AASDHPPT, ADAD1, ARHGAP22, B4GALT3, BEND6, CCDC85B, CDC37L1, CGB1, CGB2, CGB3, CGB5, CGB7, CGB8, CT47A1, CT47A10, CT47A11, CT47A12, CT47A2, CT47A3, CT47A4, CT47A5, CT47A6, CT47A7, CT47A8, CT47A9,
CT47B1, DEDD, DUSP12, EMP3, FAP, FGF5, FMR1NB, FOSL1, FOXS1, FTHL17, GAGE10, GAGE12B, GAGE12C, GAGE12D, GAGE12E, GAGE12F, GAGE12G, GAGE12H, GAGE13, GAGE2A, GAGE2E, GNGT2, HBE1, HS3ST3A1, HSF2BP,
IL11, IL23R, IZUMO3, KLHL33, LGALS1, LOXL1, LRRC32, MEA1, MME, MMP13, MMP14, MMP3, MSANTD4, MYH9, NCSTN, OR51B5, PAGE2, PAGE2B, PAGE3, PAGE5, PANX3, PFDN2, PUM3, RCC1, RIN1,
RRP36, RUNX2, SART1, SEMA7A, SERPINH1, SGCZ, SIGLEC15, SLC35F4, SLCO6A1, SNAI2, SPHK1, SSX2, SUPT3H, TAGLN2, TBC1D21, TEX13B, TEX29, TMEM158, TOMM6, TRAM2, TUBA3C, USP21, VEGFC, XAGE3, XAGE5
